Organism: Homo sapiens
Source: Harmonizome dataset HPO Gene-Disease Associations
Set type: phenotype
Association: gene-phenotype associations by mapping disease genes to disease phenotypes
Measurement: association by data aggregation

Genes (15):
TWNK, COX10, POLG2, PUS1, COX14, COX20, POLG, TYMP, SLC25A4, FASTKD2, COA5, PET100, TACO1, COX6B1, ETHE1

Gene set: decreased activity of cytochrome c oxidase in muscle tissue
An abnormally reduced activity of the enzyme cytochrome C oxidase in muscle tissue. (Human Phenotype Ontology, HP_0003688)
Link: http://compbio.charite.de/hpoweb/showterm?id=HP:0003688
